# ZBED2 human tf ARCHS4 coexpression

Organism: Homo sapiens
Source: Enrichr library ARCHS4 TFs Coexp
Set type: genes whose expression correlates most with the named gene across public RNA-seq samples
Resource: http://amp.pharm.mssm.edu/archs4

Genes (299):
A2ML1, ABCE1, AC073063.10, ADAR, ADGRF4, AHNAK2, AL109923.1, ANXA8, ANXA8L1, APOBEC3G, ARAP2, ARB2BP, ARID5A, ARMC10P1, ASXL2, BATF, BATF3, BHLHE40, BICDL1, BIRC3, BTLA, BZW1P2, CAB39, CARD11, CARMIL2,
CASP1P2, CCND2, CCR4, CD2, CD226, CD28, CD3E, CD40LG, CD48, CD5, CD6, CD7, CD8B, CDH3, CH507-9B2.4, CH507-9B2.5, CISH, CLEC2D, CMAHP, COL17A1, CREM, CRTAM, CRYBG1, CSF2, CTC-412M14.6,
CTD-2262B20.1, CTLA4, CYLD, CYTIP, DDX21, DHX9, DIAPH1, DKC1, DOCK10, DOCK2, DSG3, DTX3L, DUSP4, EDEM1, EGR2, EHD4, EPOP, ERAP2, ETS1, FAM107B, FASLG, FBXO34, FGFBP1, FOXP3, FRMD4B,
FTSJ3, FURIN, FYN, GAPDHP32, GBP2, GBP4, GBP5, GCN1, GJB2, GJB3, GJB4, GJB5, GPR171, GPR87, GZMB, HAPLN3, HDAC7, HELQ, HENMT1, HIVEP3, HMGB1P17, HNRNPA1P11, HNRNPA1P58, HNRNPA1P68, HSPA8,
HSPA8P5, HUWE1, ICOS, IFI16, IFNG, IKZF1, IKZF3, IL12RB2, IL18R1, IL19, IL20RB, IL21R, IL27RA, IL2RA, IL2RB, IL2RG, INPP4B, IPO7P1, IQGAP1, IRF4, IRF6, ISY1-RAB43, ITGAL, ITK, JAK1,
JAK3, KCTD18, KIAA0040, KIR2DS2, KRT14, KRT16P6, KRT17, KRT24, KRT5, KRT6A, KRT6B, LAG3, LAMA3, LAMB3, LAMC2, LAT, LCP1, LCP2, LDHAP2, LDHAP7, LIF, LNPEP, LRRC8C, LTA, MBD2,
MCM6, MCOLN2, MFHAS1, MPZL2, MRPS6P2, MSLN, MTHFD1L, MTHFD2, MTRF1, MYSM1, NDFIP2, NEMP1, NFATC2, NFKB1, NFKB2, NFKBID, NOC3L, NOP14, NOP2, PGAM1, PHF19, PIM3, PITRM1, PKP3, PLAGL2,
PNLIPRP3, PPL, PPP1R16B, PRKCH, PRKCQ, PSMB8, PSME2, PTHLH, PTPN7, PTPRC, PUM3, PWP2, RAB27A, RABL3, RAD51L3-RFFL, RAP1A, RARG, RASSF5, RHOD, RNF19A, RNF213, RP11-278C7.1, RP11-30L15.4, RP11-319C21.1, RP11-345I18.4,
RP11-366M4.15, RP11-382H24.2, RP11-397P13.7, RP11-402J7.2, RP11-409K20.7, RP11-432B6.1, RP11-465B22.3, RP11-488L18.1, RP11-507K13.6, RP11-552F3.12, RP11-573D15.1, RP11-686D22.10, RP11-75L1.2, RP4-742C19.12, RPAP1, RPL21P121, RPL7AP65, RPS3P2, RRP1B, RUNX3, SACK1G, SAMSN1, SART3, SATB1, SCEL,
SDCBPP3, SERPINB5, SETD3, SFN, SFXN1, SH2D1A, SH2D2A, SH3BP1, SHMT2, SKIC3, SLA, SLC71A2, SNX9, SOCS1, SP100, SQOR, STAT1, STAT4, STK4, STRIP2, SYTL3, TAGAP, TAP1, TAP2, TASOR2,
TBC1D15, TBC1D4, TCF19, TESPA1, THEMIS, TIGIT, TNFAIP8, TNFRSF18, TNFRSF4, TNFRSF8, TNFSF14, TNFSF8, TNIP3, TNS4, TPI1P4, TPT1, TRAC, TRAF1, TRAV13-2, TRAV20, TRAV23DV6, TRAV26-2, TRAV38-2DV8, TRAV8-6, TRBC2,
TRBV15, TRBV24-1, TRBV3-1, TRBV5-4, TRBV5-5, TRBV6-2, TRBV6-3, TSPAN17, TTLL11, TUFM, TYW1, UPK1B, VDR, VIRMA, WARS1, WBP11, XCL1, XCL2, ZBTB32, ZC3H12D, ZNF101, ZNF317, ZNF468, ZNF75D
